Organism: Mus musculus
Source: miEAA, miRTarBase mature

microRNAs (6):
- mmu-miR-223-3p
- mmu-miR-324-3p
- mmu-miR-677-5p
- mmu-miR-136-5p
- mmu-miR-9-5p
- mmu-miR-17-5p

microRNA set: 2022-03-08 00:00:00
